phosphoenolpyruvate carboxykinase activity
Saccharomyces cerevisiae S288C, Gene Ontology annotations

Catalysis of the reaction: phosphate + oxaloacetate = phosphoenolpyruvate + CO2 + other reaction products.

Identifier: GO:0004611
Parent terms: is a carboxy-lyase activity
Child terms with annotated genes: phosphoenolpyruvate carboxykinase (ATP) activity (1)
Aspect: molecular function
Evidence codes: IEA electronic annotation

Genes annotated directly (1):
- PCK1 (phosphoenolpyruvate carboxykinase PCK1): enables, IEA
